Organism: Homo sapiens
Source: miEAA, NPInter precursor

microRNAs (1):
- hsa-mir-150

microRNA set: NONHSAG017579
